Organism: Homo sapiens
Source: Human Protein Atlas

Genes (317):
AANAT, ABCD2, ABCG4, ABHD12B, ACSL6, ADAMTS3, ADCY1, ADD2, AKAP11, AL354822.1, ALDOC, AMPH, ANOS1, AP3M2, ARHGEF11, ARHGEF9, ARK2C, ARL3, ARL6, ASIC4, ATP1A3, ATP1B2, ATP6V0A1, ATP6V1B2, B3GAT2,
B4GALT6, BAG4, BBS7, BID, BTBD8, BTRC, C2CD5, C9orf72, CACNA2D2, CACNB2, CACNG5, CADM1, CADM2, CADPS, CAMK1D, CAMSAP1, CAPRIN2, CATSPER2, CCDC177, CCDC82, CCDC92B, CCSAP, CDH12, CDH7, CDKL5,
CDS2, CHRNA6, CHRNB3, CLASP2, CLMB, CLRN1, CNTNAP5, CPNE6, CRABP1, CRB1, CRIPT, CRYGS, CTNNA2, CTXN2, CXXC4, DENND1A, DGKE, DISC1, DLG4, DOC2B, DOK6, DSCAML1, DTNBP1, ENO2, ENSG00000256349,
ENSG00000285382, EPB41L2, EVL, EZH1, FAM135B, FAM234B, FAM246C, FAM90A1, FAM90A11, FSD1L, FSTL5, GABRB3, GAL3ST3, GALR1, GDF10, GDF11, GJD2, GLRA1, GLT1D1, GNB5, GNG13, GPR137B, GPR137C, GPR179, GPR61,
GPR75, GRIK1, HCN1, HPRT1, IFITM10, IGSF11, ILDR2, IMPDH1, INA, INSM2, INTU, IQSEC1, KCNB1, KCNB2, KCNG4, KCNH5, KCNH7, KCNJ14, KCTD6, KCTD7, KHDRBS2, KIAA1549, KIAA1614, KIF21A, KIF21B,
KIF3A, KIFAP3, KRABD2, LHFPL3, LIN7A, LIX1, LNP1, LRFN2, LRP2BP, LRP8, LRRC4C, LRRTM4, LRTM1, MAB21L1, MAP1B, MAP2, MARK1, MC4R, MCF2L2, MCUR1, MDGA2, MED12L, MEGF9, MINDY2, MOAP1,
MOK, MSANTD4, MSI1, MTCL1, MTCL3, MTMR7, MTMR9, MYEF2, MYL5, NAPB, NAT16, NDRG3, NEGR1, NETO1, NEUROD1, NFASC, NKAPD1, NKIRAS1, NLGN1, NLK, NME1-NME2, NOL4L, NR2E1, NTM, NTNG1,
NTNG2, NYAP2, OSBP2, PAX6, PCBP3, PCBP4, PCDH15, PCDHGA1, PCDHGA11, PCLO, PCSK2, PDE6D, PER3, PFKP, PGAP1, PITPNM1, PLEKHD1, PLEKHM3, POU2F1, PPA1, PPFIA2, PPIP5K1, PPM1E, PPM1H, PPP1R3E,
PPP1R9A, PPP3R1, PRDM8, PRKCA, PRSS35, PTH2R, PURB, RAB28, RALGAPA1, RALGPS1, RASGRF2, REM2, RGR, RGS16, RGS8, RHBDL3, RIMKLA, RIMS2, RNF170, RORB, RPAP2, RSKR, RTTN, RUFY3, SANBR,
SCAMP5, SCAPER, SCRT2, SDR42E2, SERPINE3, SFMBT2, SGIP1, SHROOM2, SLC17A6, SLC17A7, SLC2A11, SLC35F4, SLC4A8, SLC6A15, SLITRK2, SNCA, SORCS1, SPTAN1, SPTBN5, SRGAP1, SRRM4, ST8SIA1, STAC2, SUMO3, SV2B,
SYNJ1, SYP, SYT1, SYT9, TACR3, TAF9B, TAFA4, TCERG1L, THAP10, TLCD3B, TLCD5, TLX2, TMCC2, TMEM108, TMEM169, TMEM170B, TMEM196, TMEM221, TMEM74, TRH, TRIM44, TRIM9, TRNP1, TRPC1, TRPC3,
TUB, UBAP1L, UNC5D, VAMP2, VASH1, VAX2, VN1R1, VSX1, VWC2L, WASF3, WDFY3, WDR17, WDR31, WDR47, WDR7, WIF1, ZDHHC21, ZFR2, ZMYND19, ZNF30, ZNF382, ZNF385A, ZNF385B, ZNF470, ZNF491,
ZNF510, ZNF529, ZNF540, ZNF547, ZNF549, ZNF593OS, ZNF596, ZNF608, ZNF620, ZNF625, ZNF660, ZNF671, ZNF793, ZNF804A, ZNF875, ZNF883, ZSCAN30

Gene class: Tissue expression cluster 46: Brain & retina - Neuronal signaling
